# JUND GM12878 HG19

Organism: Homo sapiens
Source: ChEA3, ENCODE ChIP-seq library
Content: genes bound by the factor in one ENCODE ChIP-seq experiment

Putative targets (740):
NUB1, YTHDC2, PPP1R9B, PTDSS1, ZNF815P, LRRC43, CPPED1, BCL6, MPHOSPH10, BZW1, JUNB, FAM43A, ANKRD13A, PRC1, PARK7, JOSD1, FOXO3, CAMTA1, MBNL1, ATF7, GCNT1, ESYT1, SNHG15, IL12RB1, PRRT1,
SS18L1, SAA2, ANKRD12, SNORA9, UBE2V2, SNORD96A, CCDC85C, AKR1B15, LIN54, HNRNPA0, DCAF8, SLC35E2B, TTF2, RAB3A, GLYCTK, RNF216P1, NOCT, USP9X, MMGT1, ASAH1, CDCA7L, LILRB1, SIGMAR1, MTHFSD, PAXIP1,
SNX9, BRD3, DNMT1, ZNF335, NAB1, FOS, DCUN1D3, DPH1, NFAT5, RUSC2, SNORD49A, FAM90A1, CSTB, UBE2H, ACTR3C, VPS45, CENATAC, MIR4736, GBE1, ATP5F1D, SEPTIN11, PTP4A2, DRAP1, TCP11L2, ZNF547,
TTLL7, NPHP4, SYP, CALM3, DNAJC28, RNF213, LUC7L2, TIMM17B, CHST11, MADD, SLC35F5, FBXL14, RHEBL1, EIF3B, CUL2, PRKCI, EPB41L4A-AS1, LRRC61, BCL9, RNF7, GTF3C1, PTCD2, RHOB, RCE1, NDST2,
CDK16, IFT52, VANGL2, TARDBP, CNTROB, ASPSCR1, FGF11, POLR1B, IPCEF1, CCL4, FSIP1, MED29, MRPS11, UIMC1, SYVN1, GALNT10, ZNF554, RACK1, PTPRS, RAB33A, PRDM10, CCDC102A, TTC16, BHLHE40, SNORD95,
GIT2, TP53, DLEU2, BPTF, MIR641, SH2D3C, PARD6A, PTCD3, ZBTB32, TMEM134, EEF1D, FOSB, PUM3, CHPF, ZZEF1, ZFYVE27, NDUFB2, PIF1, RPL24, BZW2, MRTFA, MRPS24, TRNT1, ARL6IP6, CENPE,
FAM20B, MYL12A, MARF1, SMARCB1, SLC60A2, SUPT4H1, WRAP53, ZNF668, ZNF646, MCEE, KLC1, REEP6, PRKDC, NF1, KCTD2, RBM42, MAOA, TMEM219, ARIH1, PQBP1, TMEM147, POLG, USP15, MAPKAPK5, UQCRC2,
PPFIA3, PDCD1LG2, SNAP29, TRAPPC1, RHOV, EWSR1, UQCRH, SSH1, KLF6, DUSP1, OSM, MIR3191, DUSP8, CIAO3, OR51E2, ASH1L, TEAD1, PRDX2, TBC1D25, FAM131A, KMT2C, ARG2, UBC, PHF1, BRAF,
IBA57, EMP3, RABGAP1L, DISP3, USP22, UBALD2, ZNF341, DUS4L, S1PR2, RNF103-CHMP3, CRLF2, CATSPERG, LOXL3, SNORD65, CCNI, TMEM198, LRRC8A, STAT3, SMARCAL1, TVP23B, PPIB, BLOC1S5, PLXNA3, YPEL4, PPM1L,
ATPSCKMT, CACNB1, KCNAB2, FSCN1, CBY1, TRAP1, FCHSD2, PDXDC1, SS18, ZFAND3, SPAG4, ZNF219, DHX36, NUDT18, TSPAN4, PNPLA4, HOXC10, PKIA, UBE2A, CNPY3, SYS1, MOB4, HDAC1, DUT, IRF7,
PALD1, COPS5, LETM2, MOCS3, ATRNL1, NLE1, MAP7D1, MST1P2, LINC00273, GPR108, CCDC126, ANP32B, PITPNA, GPATCH2, NR6A1, ISG20, RNF216, GGA1, DPP9, ZNF7, HCFC1, DUSP16, CENPN, PPP2R2A, ZBP1,
CPSF2, PTOV1, H4C5, LRPPRC, SMC1A, KLF11, KSR1, SPATA2L, SETD5, RNMT, CIMAP1C, MIR3190, PRDX5, HYAL2, SIPA1, VEZF1, TBC1D17, ACTR3, SLC41A2, PMVK, MIEF1, RAET1K, UTP18, SLC22A4, TRIP10,
CSNK2A1, STRIP2, POLR1A, KTN1-AS1, CEP63, ARID3B, RMDN3, INPP5A, DUSP15, STX11, TUBB2A, CUTA, ZNF639, NOP56, FAM133B, DOT1L, CDIPT, CSNK1D, BEST4, TUBB6, MIMS1, MIR210, LYRM1, NEAT1, ST13,
UQCRQ, NR1H2, MYL12B, OSGIN1, JUND, PAICS, NOL8, H2AC16, FANCI, GRIPAP1, APBB3, FAM53C, MIR4519, CCL3, ATF3, ZDHHC2, TMEM187, TECR, MTO1, ZNF593, CTSZ, RNFT1, NELFA, ZNF706, SYN1,
REV3L, ZNF513, SIX5, MCM4, SSRP1, KDM4C, RNF166, SYS1-DBNDD2, BCCIP, PIP4K2B, PPDPF, UBE2B, RBBP6, PPM1A, MRPS27, CCDC163, CASP6, ATG16L2, AGPAT2, MIR4757, MLEC, PHRF1, APTX, LANCL2, H1-9P,
IQCH, SNORA13, SLC35A4, GRK2, SPATA17, GPX4, BLOC1S5-TXNDC5, GALT, GTF3C2, SNORD110, ZSWIM4, HDAC2, CDON, LINC00235, GNPTG, DHX57, TPBG, FUZ, ZFP14, ZNF765, FANCM, RPS29, UBALD1, OGA, BHLHE23,
PHF8, YWHAH, DUSP3, RHOT2, POLR2A, XPNPEP3, RAVER1, OXR1, NDUFB1, POR, CDC45, ALDH4A1, NFYB, RFX5, BAG2, MLST8, P2RX3, SRXN1, MIR639, ANAPC13, CENPP, NCBP1, TRAPPC9, SYNGAP1, ZNF552,
MTERF3, ATP6V0C, FKBP3, CNDP2, CSNK1G2, CMTR1, MX2, ZNF121, WASF2, MANBAL, MIR4322, RMND5B, CNOT10, UFD1, ACD, IL15RA, YY1AP1, ZDHHC5, PAF1, MRPL40, LRRC41, MTMR14, KLKP1, PPAT, ALS2,
DOHH, MYO9B, CCDC121, HIRA, SCYL2, BTG3, APOBEC3B, EMC3, MIR4651, PPP2R5B, MRPL46, DDX10, MIR3188, ESYT2, PDXDC2P, FAM156A, KRTAP21-3, PRR19, TRAF3IP2-AS1, DNAJC14, FRAT2, ANAPC10, HIVEP1, PSIP1, STK35,
RABGEF1, MIR4646, UROS, DEDD2, PDCD1, DDX11L2, LPAR5, ZNF300, MAT2A, PAK1, CLIC4, CSPP1, CTU2, ARAF, BSDC1, YWHAG, SH2D5, PSTK, TRAPPC2B, RPP14, SPTBN5, MTCH1, RNF149, DPY19L2P2, TTI1,
TIGD5, FOSL1, MPST, SOD2, IFT20, ZNF83, SRPK1, TAMM41, WASL, PSMA7, DDX54, VPS37B, DXO, GABARAPL1, PCYOX1L, RAB1B, SSBP2, LZTFL1, CWC27, RBPJ, RPRD1B, SNORD49B, MAGIX, CYB5D2, HES4,
RPL22, RHBDD3, ST7-AS1, FLCN, ADNP2, ATP9B, GCDH, CLN5, RIBC1, ZFPM1, ERLIN2, KYAT1, DCTN6, HECA, MMACHC, SLC35E2A, AP2B1, UCHL3, PHKA2, ETV2, MIR1538, P4HTM, TRMT112, GIPC1, HAUS5,
SNORD89, BDP1, SAMD3, DPM1, CCT5, RNASEK, VTRNA1-1, TMEM109, RIPOR1, AAGAB, SYTL3, MIB2, P4HB, DGAT2, RFX1, SLC35G6, ARPC4-TTLL3, HEXIM1, SREBF2, COMMD6, AKT1S1, EPB41, ATP8A1, CAPN15, EXOC6B,
TMEM277P, SREK1IP1, MARCKS, PAFAH1B3, SUGT1, CYCS, PRCP, POLR1G, LARP4, CDV3, BRD3OS, RALY, MIR766, SMC3, PYGO2, ATP5MC1, MIR1292, CYB5R2, CLEC17A, VASP, BIRC2, PLEKHA1, EED, TBC1D1, LRRC37A3,
PCSK4, PDE4A, KAT6A, MBNL1-AS1, SLBP, SELENOW, PRMT1, HAUS8, MAPK6, RAB28, PRDM10-DT, TADA3, CRELD1, KMT2E, CCND3, SERPINB8, ULK4, KDM6B, UBA1, CHMP3, ELF1, CNOT6, EXOSC6, TST, MAFF,
MBTD1, TOB2, SYNGR3, N4BP3, MIR484, OLFM2, DEPDC4, NMT1, CDT1, PER2, MYL6, NCF2, PTRH1, PI4KA, FAM110A, GNB2, SCAND1, DIAPH1, RPL19, DDX21, AKIRIN1, PRKAB2, ITGAL, UPF2, EIF3J,
TYMS, TRIP6, DDX11, MIA2, FKBP8, ATM, AKT2, SOCS5, MIR4269, PDIK1L, ZBTB4, MIR4733, PNN, CD164, FUS, FBXO33, WDR5, DLST, LSG1, TNFAIP1, ATG7, CCDC59, RMND5A, MORN2, FRMD6-AS1,
MGRN1, FBXO3, PKNOX1, BRAT1, ZC3H4, UFSP2, PEX10, CCR9, STX12, PFDN4, GZF1, PABIR3, CTNNA1, UMPS, DAP3, KMT2E-AS1, LSR, RAB11B, GPN1, TTLL9, SEPTIN6, RNF44, IFT57, COG5, ABCE1,
RPN2, BCL6B, POLR2L, PYCR1, CELSR3, IRGM, GDF9, MAGOHB, NPAT, FOSL2, SAA2-SAA4, CD200R1, TAF8, FRAT1, ARPC4, DBP, CLN8, RPL35, TMEM198B, GPAT4, TAF15, NDE1, KTN1, CLTB, FXYD2,
RPS17, PRPF40A, SLC43A3, PIK3R3, SNORA51, KATNIP, PPP1R13L, ANKMY2, TSTD2, GET3, MIR210HG, MBLAC1, ATP5PD, ST7-OT4, STAT5A
